Organism: Homo sapiens
Source: DisGeNET, all sources
Class: Finding

Score 0.1 to 0.3 (17):
KIF1A, BTD, DAB1, ERCC2, ERCC3, FMR1, GTF2E2, PEX10, SPG7, RNF113A, PMPCA, SYNE1, TXN2, TBC1D24, CARS2, MPLKIP, GTF2H5

Disease: Diffuse cerebellar atrophy
UMLS: C1854699
